Organism: Homo sapiens
Source: miEAA, miRPathDB GO Molecular function mature

microRNAs (27):
- hsa-miR-1-3p
- hsa-miR-1208
- hsa-miR-1278
- hsa-miR-141-5p
- hsa-miR-145-5p
- hsa-miR-200a-3p
- hsa-miR-206
- hsa-miR-2115-3p
- hsa-miR-214-3p
- hsa-miR-221-3p
- hsa-miR-222-3p
- hsa-miR-300
- hsa-miR-3162-3p
- hsa-miR-34a-5p
- hsa-miR-361-5p
- hsa-miR-381-3p
- hsa-miR-425-5p
- hsa-miR-4688
- hsa-miR-484
- hsa-miR-5003-5p
- hsa-miR-550a-3p
- hsa-miR-571
- hsa-miR-615-3p
- hsa-miR-6743-5p
- hsa-miR-6760-3p
- hsa-miR-877-3p
- hsa-miR-92a-3p

microRNA set: disordered domain specific binding
